KEA Substrates of Kinases
Organism: Homo sapiens
Source: Harmonizome
Protein substrates of kinases from published low-throughput and high-throughput phosphoproteomics studies

## PKN3
protein kinase N3.  (NCBI Entrez Gene Database, 29941)
Genes: CLIP1, EGFR, PKN3

## NUAK2
NUAK family, SNF1-like kinase, 2.  (NCBI Entrez Gene Database, 81788)
Genes: LATS1

## PKN2
protein kinase N2.  (NCBI Entrez Gene Database, 5586)
Genes: AKT1, PDK1

## PSKH1
protein serine kinase H1.  (NCBI Entrez Gene Database, 5681)
Genes: PSKH1

## NEK9
NIMA-related kinase 9.  (NCBI Entrez Gene Database, 91754)
Genes: NEDD1, NEK6, NEK7, NEK9

## SHB
Src homology 2 domain containing adaptor protein B.  (NCBI Entrez Gene Database, 6461)
Genes: FGFR1

## INSRR
insulin receptor-related receptor.  (NCBI Entrez Gene Database, 3645)
Genes: INSR, INSRR

## TAOK3
TAO kinase 3.  (NCBI Entrez Gene Database, 51347)
Genes: ERN1, TAOK3

## GUCY2C
guanylate cyclase 2C.  (NCBI Entrez Gene Database, 2984)
Genes: PDZK1

## STK16
serine/threonine kinase 16.  (NCBI Entrez Gene Database, 8576)
Genes: DRG1, STK16

## PAN3
PAN3 poly(A) specific ribonuclease subunit.  (NCBI Entrez Gene Database, 255967)
Genes: PABPC1, PAN2, SVIL

## SRPK2
SRSF protein kinase 2.  (NCBI Entrez Gene Database, 6733)
Genes: ACIN1

## MAP4K3
mitogen-activated protein kinase kinase kinase kinase 3. This gene encodes a member of the mitogen-activated protein kinase kinase kinase kinase family. The encoded protein activates key effectors in cell signalling, among them c-Jun. Alternatively spliced transcripts encoding multiple isoforms have been observed for this gene. [provided by RefSeq, Jul 2012] (NCBI Entrez Gene Database, 8491)
Genes: MAP4K3, MAPK14, PRKCQ

## MARK1
MAP/microtubule affinity-regulating kinase 1.  (NCBI Entrez Gene Database, 4139)
Genes: DCX, MAP2, MAP4, MAPT, SFN

## MYLK2
myosin light chain kinase 2. This gene encodes a myosin light chain kinase, a calcium/calmodulin dependent enzyme, that is exclusively expressed in adult skeletal muscle. [provided by RefSeq, Jul 2008] (NCBI Entrez Gene Database, 85366)
Genes: MYL7

## PDIK1L
PDLIM1 interacting kinase 1 like.  (NCBI Entrez Gene Database, 149420)
Genes: TNF

## STK17B
serine/threonine kinase 17b.  (NCBI Entrez Gene Database, 9262)
Genes: STK17B

## SDK1
sidekick cell adhesion molecule 1.  (NCBI Entrez Gene Database, 221935)
Genes: YWHAB, YWHAH, YWHAZ

## OXSR1
oxidative stress responsive 1. The product of this gene belongs to the Ser/Thr protein kinase family of proteins. It regulates downstream kinases in response to environmental stress, and may play a role in regulating the actin cytoskeleton. [provided by RefSeq, Jul 2008] (NCBI Entrez Gene Database, 9943)
Genes: PAK1, RELL1, SLC12A1, SLC12A2, SLC12A3, WNK4

## ULK3
unc-51 like kinase 3.  (NCBI Entrez Gene Database, 25989)
Genes: ULK3

## RIPK4
receptor-interacting serine-threonine kinase 4. The protein encoded by this gene is a serine/threonine protein kinase that interacts with protein kinase C-delta. The encoded protein can also activate NFkappaB and is required for keratinocyte differentiation. This kinase undergoes autophosphorylation. [provided by RefSeq, Jul 2008] (NCBI Entrez Gene Database, 54101)
Genes: PRKCB, PRKCD

## KSR1
kinase suppressor of ras 1.  (NCBI Entrez Gene Database, 8844)
Genes: EPHB2, MAP2K1, MAPK1, MARK3, RAF1, YWHAZ

## TSSK1B
testis-specific serine kinase 1B. TSSK1 belongs to a family of serine/threonine kinases highly expressed in testis (Hao et al., 2004 [PubMed 15044604]).[supplied by OMIM, Mar 2008] (NCBI Entrez Gene Database, 83942)
Genes: CHEK2

## EPHA6
EPH receptor A6.  (NCBI Entrez Gene Database, 285220)
Genes: EPHA6

## BRSK2
BR serine/threonine kinase 2.  (NCBI Entrez Gene Database, 9024)
Genes: CDC25C, PRKAA1, WEE1

## GUCY2EP
guanylate cyclase 2E, pseudogene. This olfactory specific guanylyl cyclase is part of the mammalian olfactory system and and encodes a protein involved in chemosensation in rodents. The gene has become inactivated to become a pseudogene is humans and most primates. [provided by RefSeq, Oct 2008] (NCBI Entrez Gene Database, 390226)
Genes: GUCY2EP

## TSSK3
testis-specific serine kinase 3. This gene encodes a kinase expressed exclusively in the testis that is thought to play a role in either germ cell differentiation or mature sperm function. [provided by RefSeq, Jul 2008] (NCBI Entrez Gene Database, 81629)
Genes: TSSK3

## TSSK2
testis-specific serine kinase 2. TSSK2 belongs to a family of serine/threonine kinases highly expressed in testis (Hao et al., 2004 [PubMed 15044604]).[supplied by OMIM, Mar 2008] (NCBI Entrez Gene Database, 23617)
Genes: TSKS

## TXK
TXK tyrosine kinase.  (NCBI Entrez Gene Database, 7294)
Genes: CTLA4, LCP2, NELFCD, TXK

## ULK1
unc-51 like autophagy activating kinase 1.  (NCBI Entrez Gene Database, 8408)
Genes: ATG9A, BECN1, OCLN

